Organism: Xenopus tropicalis
Source: Gene Ontology annotations
Aspect: biological process
Evidence codes: IBA biological aspect of ancestor

Genes annotated directly (3):
- MGC75760 (uncharacterized protein MGC75760): involved in, IBA
- mthfr (methylenetetrahydrofolate reductase (NAD(P)H)): involved in, IBA
- mtr (5-methyltetrahydrofolate-homocysteine methyltransferase): involved in, IBA

GO term: L-methionine biosynthetic process
The chemical reactions and pathways resulting in the formation of L-methionine, the L-enantiomer of (2S)-2-amino-4-(methylsulfanyl)butanoic acid.
Identifier: GO:0071265
Synonyms: L-methionine anabolism; L-methionine biosynthesis; L-methionine formation; L-methionine synthesis
Parent terms: is a sulfur amino acid biosynthetic process; is a L-methionine metabolic process; is a aspartate family amino acid biosynthetic process
